retinitis pigmentosa 56
Rattus norvegicus, Alliance of Genome Resources disease annotations

A retinitis pigmentosa that has material basis in mutation in the IMPG2 gene on chromosome 3q12.3.

Identifier: DOID:0110371
Synonyms: RP56
Parent terms: is a autosomal recessive disease; is a retinitis pigmentosa
Evidence codes: IEA electronic annotation

Associated genes (1):
- Impg2 (interphotoreceptor matrix proteoglycan 2): implicated via orthology, IEA based on IMPG2 (Hsa), Impg2 (Mmu)
